Renal salt wasting
Homo sapiens, DisGeNET, all sources

UMLS: C1846347
Class: Finding

Score 0.1 to 0.3 (22):
- NR0B1 (nuclear receptor subfamily 0 group B member 1)
- CLCNKA (chloride voltage-gated channel Ka)
- CLCNKB (chloride voltage-gated channel Kb)
- CYP11A1 (cytochrome P450 family 11 subfamily A member 1)
- CYP11B1 (cytochrome P450 family 11 subfamily B member 1)
- CYP11B2 (cytochrome P450 family 11 subfamily B member 2)
- CYP21A2 (cytochrome P450 family 21 subfamily A member 2)
- HSD3B2 (hydroxy-delta-5-steroid dehydrogenase, 3 beta- and steroid delta-isomerase 2)
- KCNJ1 (potassium inwardly rectifying channel subfamily J member 1)
- KCNJ10 (potassium inwardly rectifying channel subfamily J member 10)
- MC2R (melanocortin 2 receptor)
- MUC1 (mucin 1, cell surface associated)
- SCNN1A (sodium channel epithelial 1 subunit alpha)
- SCNN1B (sodium channel epithelial 1 subunit beta)
- SCNN1G (sodium channel epithelial 1 subunit gamma)
- SLC12A1 (solute carrier family 12 member 1)
- STAR (steroidogenic acute regulatory protein)
- BSND (barttin CLCNK type accessory subunit beta)
- TXNRD2 (thioredoxin reductase 2)
- NNT (nicotinamide nucleotide transhydrogenase)
- SARS2 (seryl-tRNA synthetase 2, mitochondrial)
- MRAP (melanocortin 2 receptor accessory protein)
